Phenotype: heart valve
Species: Danio rerio
Database: ZFIN single-gene phenotypes, by affected structure or process
Description: Multi-tissue structure composed of leaflets that separate parts of the heart, preventing blood backflow.
Identifier: ZFA:0005065
Synonyms: heart valves
Parent terms: is a anatomical entity; is a multi-tissue structure; part of heart
Child terms with annotated genes: ventriculo bulbo valve (8); atrioventricular valve (37); heart valve cell (3)
Aspect: zebrafish anatomy

Genes whose perturbation gives this phenotype (11):
- elna (elastin a): (morphology) elna<sa12235/sa12235> ZDB-PUB-230706-52; (morphology) elna<sa12235/+> ZDB-PUB-230706-52
- vegfaa (vascular endothelial growth factor Aa): (trabecular) la116Tg; sd7Tg + MO9-vegfaa ZDB-PUB-170224-3; (malformed) la116Tg; sd7Tg + MO9-vegfaa ZDB-PUB-170224-3; (malformed) vegfaa<zf1090/zf1090>; la116Tg; sd7Tg ZDB-PUB-170224-3
- gnptab (N-acetylglucosamine-1-phosphate transferase subunits alpha and beta): (malformed) f1Tg/f1Tg + MO1-gnptab ZDB-PUB-201020-13; (malformed) gnptab<ga2/ga2> ZDB-PUB-201020-13; (malformed) f1Tg/f1Tg + MO2-gnptab ZDB-PUB-201020-13
- slc2a12 (solute carrier family 2 member 12): (morphology) y1Tg + MO2-slc2a12 ZDB-PUB-141019-1
- llgl1 (LLGL scribble cell polarity complex component 1): (morphology) WT + MO1-llgl1 ZDB-PUB-200828-4
- foxn4 (forkhead box N4): (morphology) WT + MO2-foxn4 ZDB-PUB-160628-12
- slp: (decreased functionality) slp<tq235c/tq235c> ZDB-PUB-970210-34
- sky: (decreased functionality) sky<ts254/ts254> ZDB-PUB-970210-34
- tnni1b (troponin I type 1b (skeletal, slow)): (absent) tnni1b<zf3081/zf3081> ZDB-PUB-180726-6
- f11r.1 (F11 receptor, tandem duplicate 1): (decreased functionality) jam<tr254a/tr254a> ZDB-PUB-970210-34
- gsk3ba (glycogen synthase kinase 3 beta, genome duplicate a): (aplastic) zf10Tg + MO1-gsk3ba ZDB-PUB-070813-14

Further genes annotated to more specific terms (43):
- adap2 (ArfGAP with dual PH domains 2)
- apc (APC regulator of WNT signaling pathway)
- bcl9 (BCL9 transcription coactivator)
- becn1 (beclin 1, autophagy related)
- birc5a (baculoviral IAP repeat containing 5a)
- birc5b (baculoviral IAP repeat containing 5b)
- cald1b (caldesmon 1b)
- ctsk (cathepsin K)
- fn1b (fibronectin 1b)
- foxc1a (forkhead box C1a)
- gata1a (GATA binding protein 1a)
- gata2a (GATA binding protein 2a)
- glis1b (GLIS family zinc finger 1b)
- hoxa1a (homeobox A1a)
- hoxb1b (homeobox B1b)
- ids (iduronate 2-sulfatase)
- itga5 (integrin subunit alpha 5)
- klf2a (KLF transcription factor 2a)
- lmcd1 (LIM and cysteine rich domains 1)
- lmna (lamin A)
- myh6 (myosin, heavy chain 6, cardiac muscle, alpha)
- nf1a (neurofibromin 1a)
- nf1b (neurofibromin 1b)
- nfatc1 (nuclear factor of activated T cells 1)
- notch1b (notch receptor 1b)
- npnta (nephronectin a)
- pdcd4b (programmed cell death 4b)
- pdlim7 (PDZ and LIM domain 7)
- piezo2a (piezo-type mechanosensitive ion channel component 2a)
- pkd2 (polycystic kidney disease 2)
- ptpn21 (protein tyrosine phosphatase non-receptor type 21)
- rad21a (RAD21 cohesin complex component a)
- rnf2 (ring finger protein 2)
- sema3fb (sema domain, immunoglobulin domain (Ig), short basic domain, secreted, (semaphorin) 3Fb)
- si:ch73-105b23.6 (si:ch73-105b23.6)
- spaw (southpaw)
- tbx5a (T-box transcription factor 5a)
- tnnt2a (troponin T type 2a (cardiac))
- tns1b (tensin 1b)
- trpv4 (transient receptor potential cation channel, subfamily V, member 4)
- ugdh (UDP-glucose 6-dehydrogenase)
- unm_m27
- yap1 (Yes1 associated transcriptional regulator)
